Organism: Macaca mulatta
Source: Gene Ontology annotations
Aspect: biological process
Evidence codes: IEA electronic annotation

Genes annotated directly (1):
- MPO (myeloperoxidase): involved in, IEA

GO term: positive regulation of cholesterol import
Any process that activates or increases the frequency, rate or extent of cholesterol import.
Identifier: GO:1904109
Synonyms: positive regulation of cholesterol uptake; up regulation of cholesterol import; up regulation of cholesterol uptake; up-regulation of cholesterol import; up-regulation of cholesterol uptake; upregulation of cholesterol import
Parent terms: is a positive regulation of cholesterol transport; is a regulation of cholesterol import
Regulates: positively regulates cholesterol import
